Gene set: Tumor Necrosis Factor Receptor Superfamily Binding (GO:0032813)
Species: Homo sapiens
Database: Enrichr library GO Molecular Function 2026
Set type: genes annotated to a Gene Ontology molecular function
Resource: http://www.geneontology.org/

Genes (28):
BID, TNF, PIDD1, TNFSF9, TNFSF4, ADAM8, EDA, TRAF2, FADD, TNFSF18, TRAF3, DAB2IP, SIVA1, TNFSF11, MYD88, TRAF4, STAT1, CD40LG, TRIM37, BABAM2, MADD, TRAP1, FEM1B, TMBIM1, CASP8AP2,
NOL3, RIPK1, TRAF1
